Set: PMC5752532-oncotarget-08-109436-s004.xlsx-Cancer Vs Normal-down-Calcium Signaling Pathway
Species: Homo sapiens
Database: Enrichr library Rummagene signatures
Study: PMC5752532
Set type: gene sets mined from supplementary tables of open-access papers
Resource: https://rummagene.com/

Labelled down (23):
- TNNC2 (troponin C2, fast skeletal type)
- ADCY2 (adenylate cyclase 2)
- PDGFRA (platelet derived growth factor receptor alpha)
- ITPR2 (inositol 1,4,5-trisphosphate receptor type 2)
- ATP2B2 (ATPase plasma membrane Ca2+ transporting 2)
- ADRA1D (adrenoceptor alpha 1D)
- CALML3 (calmodulin like 3)
- GRPR (gastrin releasing peptide receptor)
- HTR2B (5-hydroxytryptamine receptor 2B)
- ADRB2 (adrenoceptor beta 2)
- TACR1 (tachykinin receptor 1)
- ERBB4 (erb-b2 receptor tyrosine kinase 4)
- CACNA1H (calcium voltage-gated channel subunit alpha1 H)
- GNA14 (G protein subunit alpha 14)
- TACR3 (tachykinin receptor 3)
- BDKRB1 (bradykinin receptor B1)
- HTR2A (5-hydroxytryptamine receptor 2A)
- EDNRB (endothelin receptor type B)
- CCKBR (cholecystokinin B receptor)
- GNAL (G protein subunit alpha L)
- PDGFRB (platelet derived growth factor receptor beta)
- HTR5A (5-hydroxytryptamine receptor 5A)
- ADRA1A (adrenoceptor alpha 1A)
